# response to amphetamine (GO:0001975)

Organism: Mus musculus
Source: miEAA, GO Annotations indirect mature

microRNAs (61):
mmu-let-7b-5p, mmu-let-7d-5p, mmu-miR-105, mmu-miR-1187, mmu-miR-1192, mmu-miR-1198-5p, mmu-miR-124-3p, mmu-miR-132-3p, mmu-miR-145a-5p, mmu-miR-149-5p, mmu-miR-15a-5p, mmu-miR-185-5p, mmu-miR-1896, mmu-miR-1897-5p, mmu-miR-1933-3p, mmu-miR-1971, mmu-miR-1981-5p, mmu-miR-19b-3p, mmu-miR-204-5p, mmu-miR-24-3p, mmu-miR-26a-5p, mmu-miR-297a-5p, mmu-miR-301b-3p, mmu-miR-3074-2-3p, mmu-miR-3087-3p,
mmu-miR-3110-5p, mmu-miR-324-3p, mmu-miR-340-5p, mmu-miR-3470b, mmu-miR-3471, mmu-miR-3473a, mmu-miR-34b-5p, mmu-miR-362-5p, mmu-miR-425-5p, mmu-miR-431-5p, mmu-miR-466a-5p, mmu-miR-466d-5p, mmu-miR-466e-5p, mmu-miR-466f, mmu-miR-466h-5p, mmu-miR-466i-5p, mmu-miR-466j, mmu-miR-466k, mmu-miR-466l-5p, mmu-miR-466m-5p, mmu-miR-466n-5p, mmu-miR-466p-5p, mmu-miR-495-3p, mmu-miR-5101, mmu-miR-511-3p,
mmu-miR-5125, mmu-miR-669b-5p, mmu-miR-669c-5p, mmu-miR-669e-5p, mmu-miR-669m-5p, mmu-miR-669o-5p, mmu-miR-677-5p, mmu-miR-692, mmu-miR-706, mmu-miR-882, mmu-miR-9-5p
